Organism: Mus musculus
Source: Mouse Genome Informatics, Mammalian Phenotype annotations of single-gene genotypes

Genes whose perturbation gives this phenotype (3):
- Fgfr1 (fibroblast growth factor receptor 1): Fgfr1<tm9.1Sor>/Fgfr1<tm9.1Sor> PMID:26341559
- Foxc2 (forkhead box C2): Foxc2<tm1Miu>/Foxc2<tm1Miu> PMID:9409679
- Tbx1 (T-box 1): Tbx1<tm1Pa>/Tbx1<tm1Pa> PMID:15652707

Phenotype: malleus hypoplasia
decrease in the number of normal cells in normal arrangement in the malleus, typically resulting in decreased size
Identifier: MP:0010326
Synonyms: hypoplastic malleus; malleal hypoplasia
Parent terms: is a small malleus; is a middle ear ossicle hypoplasia
